# RP11-475J5.6

Organism: Homo sapiens
Source: miEAA, NPInter precursor

microRNAs (1):
- hsa-mir-196a-2
